aplastic anemia
Mus musculus, Alliance of Genome Resources disease annotations

A normocytic anemia that is characterized by a deficiency of red blood cells, white blood cells and platelets produced by bone marrow.

Identifier: DOID:12449
Synonyms: aplastic anemias; hypoplastic anemia; hypoplastic anemias
Parent terms: is a normocytic anemia; is a Bone Marrow Failure Disorders
Child terms with annotated genes: congenital hypoplastic anemia (71); sideroblastic anemia (11)
Evidence codes: IEA electronic annotation; TAS traceable author statement

Associated genes (26):
- Anapc2 (anaphase promoting complex subunit 2): marker via orthology, IEA based on ANAPC2 (Hsa)
- Cd40lg (CD40 ligand): marker via orthology, IEA based on CD40LG (Hsa)
- Cd86 (CD86 antigen): marker via orthology, IEA based on CD86 (Hsa)
- Dkc1 (dyskeratosis congenita 1, dyskerin): implicated via orthology, IEA based on DKC1 (Hsa)
- Ephx1 (epoxide hydrolase 1, microsomal): implicated via orthology, IEA based on EPHX1 (Hsa)
- Fas (Fas cell surface death receptor): marker via orthology, IEA based on FAS (Hsa)
- Flt3l (FMS-like tyrosine kinase 3 ligand): marker via orthology, IEA based on FLT3LG (Hsa)
- Gata2 (GATA binding protein 2): marker via orthology, IEA based on GATA2 (Hsa)
- Gfi1b (growth factor independent 1B): marker via orthology, IEA based on GFI1B (Hsa)
- Gstm1 (glutathione S-transferase, mu 1): implicated via orthology, IEA based on GSTM1 (Hsa)
- Gstm2 (glutathione S-transferase, mu 2): implicated via orthology, IEA based on GSTM1 (Hsa)
- Gstm3 (glutathione S-transferase, mu 3): implicated via orthology, IEA based on GSTM1 (Hsa)
- Gstm6 (glutathione S-transferase, mu 6): implicated via orthology, IEA based on GSTM1 (Hsa)
- Gstt1 (glutathione S-transferase, theta 1): implicated via orthology, IEA based on GSTT1 (Hsa)
- H2-Aa (histocompatibility 2, class II antigen A, alpha): implicated via orthology, IEA based on HLA-DQA1 (Hsa)
- H2-Ab1 (histocompatibility 2, class II antigen A, beta 1): implicated via orthology, IEA based on HLA-DQB1 (Hsa)
- Ifng (interferon gamma): implicated, TAS (Ifng<tm1.1Hayg>) PMID:25342713 | implicated via orthology, IEA based on IFNG (Hsa)
- Kit (Kit proto-oncogene receptor tyrosine kinase): implicated via orthology, IEA based on Kit (Rno)
- Nbn (nibrin): implicated via orthology, IEA based on NBN (Hsa)
- Prf1 (perforin 1 (pore forming protein)): implicated via orthology, IEA based on PRF1 (Hsa)
- Rasa3 (RAS p21 protein activator 3): implicated, TAS (Rasa3<scat>) PMID:29922180
- Sbds (SBDS ribosome maturation factor): implicated via orthology, IEA based on SBDS (Hsa)
- Tert (telomerase reverse transcriptase): marker via orthology, IEA based on TERT (Hsa)
- Tgfb1 (transforming growth factor, beta 1): implicated via orthology, IEA based on TGFB1 (Hsa) | marker via orthology, IEA based on TGFB1 (Hsa)
- Thpo (thrombopoietin): implicated via orthology, IEA based on THPO (Hsa)
- Tnf (tumor necrosis factor): implicated via orthology, IEA based on TNF (Hsa)

Further genes annotated to more specific terms (72):
Heatr3, Rps27rt, Dhx58, Glrx5, Rps27, H2-Eb2, Klf1, Rpl8, Fancf, Rps15a, Rpsa, Yars2, Rps7, Slc25a38, Rpl27, Fan1, Xrcc2, Fancm, Lars2, Flvcr1, Ifih1, Fancd2, Hspa9, Rpl5, Rpl11,
Slx4, Ercc4, Rpl18, Rps28, Fance, Rps17, Epo, Fanca, Il10, Fancc, Pus1, Brca1, Mad2l2, Alas2, Rps20, Fancl, Hscb, Rad51c, Palb2, Ube2t, Fancg, Rps19, Trnt1, Hamp, Rfwd3,
Rad51, Brca2, Calr, Brip1, Rigi, Rps26, Rpl15, Rpl26, Rps29, Rpl35, H2-Eb1, Fancb, Rps10, Rpl35a, Usp1, Rps24, Fanci, Faap100, Hamp2, Abcb7, Tsr2, Gh
